Organism: Xenopus laevis
Source: Alliance of Genome Resources disease annotations
Evidence codes: IEA electronic annotation

Associated genes (2):
- prrt2.L (proline-rich transmembrane protein 2 L homeolog): implicated via orthology, IEA based on PRRT2 (Hsa)
- prrt2.S (proline-rich transmembrane protein 2 S homeolog): implicated via orthology, IEA based on PRRT2 (Hsa)

Disease: episodic kinesigenic dyskinesia 1
A dystonia characterized by recurrent brief involuntary hyperkinesias triggered by sudden movements that has material basis in autosomal dominant inheritance of heterozygous mutation in the proline-rich transmembrane protein 2 gene (PRRT2) on chromosome 16p11.
Identifier: DOID:0090053
Synonyms: dystonia 10; DYT10; EKD1; Familial Paroxysmal Dystonia; Familial Paroxysmal Kinesigenic Dyskinesia; Paroxysmal kinesigenic choreoathetosis
Parent terms: is a autosomal dominant disease; is a Episodic Kinesigenic Dyskinesia
